Gene set: WDTC1
Species: Homo sapiens
Database: Enrichr library BioPlex 2017
Set type: proteins that physically interact with the named protein or belong to its complex
Resource: http://bioplex.hms.harvard.edu/

Genes (21):
- ARHGAP44 (Rho GTPase activating protein 44)
- BCKDK (branched chain keto acid dehydrogenase kinase)
- CCT2 (chaperonin containing TCP1 subunit 2)
- CCT3 (chaperonin containing TCP1 subunit 3)
- CCT4 (chaperonin containing TCP1 subunit 4)
- CCT5 (chaperonin containing TCP1 subunit 5)
- CCT6A (chaperonin containing TCP1 subunit 6A)
- CCT6B (chaperonin containing TCP1 subunit 6B)
- CCT7 (chaperonin containing TCP1 subunit 7)
- CUL4A (cullin 4A)
- CUL4B (cullin 4B)
- DDB1 (damage specific DNA binding protein 1)
- ETNK1 (ethanolamine kinase 1)
- MIPEP (mitochondrial intermediate peptidase)
- MRPS11 (mitochondrial ribosomal protein S11)
- PDCL (phosducin like)
- PPP1R21 (protein phosphatase 1 regulatory subunit 21)
- SEPTIN3 (septin 3)
- SLC25A22 (solute carrier family 25 member 22)
- STXBP4 (syntaxin binding protein 4)
- TCP1 (t-complex 1)
